Organism: Macaca mulatta
Source: Gene Ontology annotations
Aspect: biological process
Evidence codes: IEA electronic annotation

Genes annotated directly (2):
- COBL (cordon-bleu WH2 repeat protein): involved in, IEA
- FOXB1 (forkhead box B1): involved in, IEA

GO term: floor plate development
The progression of the floor plate over time from its initial formation until its mature state.
Identifier: GO:0033504
Parent terms: is a animal gross anatomical part developmental process; part of neural tube development
